Organism: Saccharomyces cerevisiae S288C
Source: Gene Ontology annotations
Aspect: cellular component
Evidence codes: IEA electronic annotation

Genes annotated directly (1):
- EAF7 (Eaf7p): part of, IEA

Further genes annotated to more specific terms (14):
SWC4, ARP4, EAF1, EAF3, ACT1, ARP7, YNG2, EPL1, TRA1, ESA1, SAS2, EAF5, YAF9, EAF6

GO term: H4/H2A histone acetyltransferase complex
A multisubunit complex that catalyzes the acetylation of histones H4 and H2A.
Identifier: GO:0043189
Synonyms: H4/H2A HAT complex
Parent terms: is a H4 histone acetyltransferase complex
Child terms with annotated genes: NuA4 histone acetyltransferase complex (15)
